spindle organization (GO:0007051)
Danio rerio, FishEnrichr library GO Biological Process GeneRIF Predicted zscore

Set type: genes predicted for the term from their co-expression with genes already linked to it

Genes (95):
nucleolin selenoh arf1 cdk1 ncapd2 wls rarab unga uhrf1 ccnd1 hdac1 nipblb slc43a1a ruvbl1 apela igf2bp1 plk1 frem1b id1 pard6gb pcna sox3 akt2 ttk smo
ybx1 hcfc1a ddx27 ncaph snai1a dtl fbl pou5f3 notch3 prim1 vangl2 aurkb racgap1 cdk2 sox11b ctcf hells prmt6 prpf8 cemip2 gspt1l dvl2 plrg1 ddx39ab dld
ube2ib kif11 gdf3 fzd7a esco2 elavl1a carm1 sae1 cdt1 nusap1 smad5 cdc25b yap1 utp25 ezh2 ruvbl2 amotl2a rac1a top2a fgfr1a metap2b ccne1 ryk ssrp1a ephb4b
smarca4a ajuba snu13b aspm etv4 pes1 dkc1 lamb1a sox19a ctnna1 cad ror2 sass6 dhfr hmmr gpc4 alcamb smyd5 tor1 panx1a
